transcription elongation factor complex (GO:0008023)
Homo sapiens, miEAA, GO Annotations indirect mature

microRNAs (526):
hsa-let-7b-5p, hsa-miR-1-3p, hsa-miR-101-3p, hsa-miR-101-5p, hsa-miR-105-5p, hsa-miR-106a-5p, hsa-miR-106b-5p, hsa-miR-10a-5p, hsa-miR-1183, hsa-miR-1207-3p, hsa-miR-1207-5p, hsa-miR-1224-5p, hsa-miR-1225-3p, hsa-miR-1228-3p, hsa-miR-1233-5p, hsa-miR-1237-3p, hsa-miR-1237-5p, hsa-miR-1238-3p, hsa-miR-124-3p, hsa-miR-1247-3p, hsa-miR-1248, hsa-miR-1249-5p, hsa-miR-1257, hsa-miR-125b-5p, hsa-miR-126-5p,
hsa-miR-1266-5p, hsa-miR-1267, hsa-miR-1273h-3p, hsa-miR-1273h-5p, hsa-miR-1277-5p, hsa-miR-128-3p, hsa-miR-1281, hsa-miR-1289, hsa-miR-129-5p, hsa-miR-1290, hsa-miR-1297, hsa-miR-1304-3p, hsa-miR-130a-3p, hsa-miR-130b-3p, hsa-miR-130b-5p, hsa-miR-1321, hsa-miR-1324, hsa-miR-142-3p, hsa-miR-143-3p, hsa-miR-143-5p, hsa-miR-144-3p, hsa-miR-1468-3p, hsa-miR-146a-5p, hsa-miR-146b-5p, hsa-miR-147b-3p,
hsa-miR-149-3p, hsa-miR-15a-5p, hsa-miR-15b-3p, hsa-miR-15b-5p, hsa-miR-16-5p, hsa-miR-17-5p, hsa-miR-181a-5p, hsa-miR-181b-5p, hsa-miR-181c-5p, hsa-miR-181d-3p, hsa-miR-181d-5p, hsa-miR-1825, hsa-miR-1827, hsa-miR-183-5p, hsa-miR-186-3p, hsa-miR-186-5p, hsa-miR-18a-5p, hsa-miR-190a-3p, hsa-miR-191-5p, hsa-miR-1910-3p, hsa-miR-1914-5p, hsa-miR-1915-3p, hsa-miR-192-5p, hsa-miR-193b-3p, hsa-miR-195-5p,
hsa-miR-199a-5p, hsa-miR-199b-5p, hsa-miR-19a-3p, hsa-miR-19b-3p, hsa-miR-204-5p, hsa-miR-205-3p, hsa-miR-205-5p, hsa-miR-208a-5p, hsa-miR-208b-5p, hsa-miR-20a-5p, hsa-miR-20b-5p, hsa-miR-211-3p, hsa-miR-211-5p, hsa-miR-2113, hsa-miR-2115-3p, hsa-miR-215-5p, hsa-miR-216a-3p, hsa-miR-218-2-3p, hsa-miR-218-5p, hsa-miR-223-5p, hsa-miR-2277-3p, hsa-miR-2278, hsa-miR-24-3p, hsa-miR-2682-5p, hsa-miR-26a-5p,
hsa-miR-26b-5p, hsa-miR-27a-3p, hsa-miR-27a-5p, hsa-miR-27b-3p, hsa-miR-27b-5p, hsa-miR-301a-3p, hsa-miR-301b-3p, hsa-miR-302a-5p, hsa-miR-302f, hsa-miR-3065-5p, hsa-miR-3074-3p, hsa-miR-30a-5p, hsa-miR-30b-3p, hsa-miR-30b-5p, hsa-miR-30c-1-3p, hsa-miR-30c-2-3p, hsa-miR-30c-5p, hsa-miR-30d-5p, hsa-miR-30e-5p, hsa-miR-31-5p, hsa-miR-3125, hsa-miR-3126-5p, hsa-miR-3131, hsa-miR-3140-3p, hsa-miR-3153,
hsa-miR-3155a, hsa-miR-3155b, hsa-miR-3156-5p, hsa-miR-3157-5p, hsa-miR-3163, hsa-miR-3164, hsa-miR-3166, hsa-miR-3175, hsa-miR-3178, hsa-miR-3180-5p, hsa-miR-3192-5p, hsa-miR-3194-5p, hsa-miR-3198, hsa-miR-320a-3p, hsa-miR-329-3p, hsa-miR-335-3p, hsa-miR-335-5p, hsa-miR-33a-3p, hsa-miR-33b-3p, hsa-miR-340-3p, hsa-miR-342-5p, hsa-miR-34a-5p, hsa-miR-34b-3p, hsa-miR-34b-5p, hsa-miR-34c-5p,
hsa-miR-3606-3p, hsa-miR-361-3p, hsa-miR-361-5p, hsa-miR-3612, hsa-miR-3613-3p, hsa-miR-3614-5p, hsa-miR-3616-3p, hsa-miR-362-3p, hsa-miR-3620-3p, hsa-miR-365a-5p, hsa-miR-365b-5p, hsa-miR-3663-5p, hsa-miR-3664-5p, hsa-miR-3666, hsa-miR-367-5p, hsa-miR-3681-3p, hsa-miR-3689a-3p, hsa-miR-3689b-3p, hsa-miR-3689c, hsa-miR-3691-3p, hsa-miR-370-3p, hsa-miR-3714, hsa-miR-371a-3p, hsa-miR-371b-3p, hsa-miR-374b-5p,
hsa-miR-375-3p, hsa-miR-377-5p, hsa-miR-383-3p, hsa-miR-3910, hsa-miR-3915, hsa-miR-3916, hsa-miR-3918, hsa-miR-3924, hsa-miR-3925-3p, hsa-miR-3925-5p, hsa-miR-3934-5p, hsa-miR-3938, hsa-miR-3940-3p, hsa-miR-3941, hsa-miR-3943, hsa-miR-3944-5p, hsa-miR-3976, hsa-miR-409-3p, hsa-miR-410-3p, hsa-miR-421, hsa-miR-423-3p, hsa-miR-425-5p, hsa-miR-4270, hsa-miR-4279, hsa-miR-4282,
hsa-miR-4284, hsa-miR-4290, hsa-miR-4294, hsa-miR-4295, hsa-miR-4301, hsa-miR-4303, hsa-miR-4309, hsa-miR-4318, hsa-miR-4327, hsa-miR-4423-5p, hsa-miR-4424, hsa-miR-4436b-3p, hsa-miR-4441, hsa-miR-4450, hsa-miR-4463, hsa-miR-4465, hsa-miR-4475, hsa-miR-4477a, hsa-miR-4480, hsa-miR-4481, hsa-miR-4482-3p, hsa-miR-4485-5p, hsa-miR-4486, hsa-miR-4488, hsa-miR-449a,
hsa-miR-449b-5p, hsa-miR-449c-5p, hsa-miR-4504, hsa-miR-4505, hsa-miR-4511, hsa-miR-4512, hsa-miR-4514, hsa-miR-4518, hsa-miR-4534, hsa-miR-454-3p, hsa-miR-455-3p, hsa-miR-4632-5p, hsa-miR-4639-3p, hsa-miR-4640-5p, hsa-miR-4643, hsa-miR-4645-5p, hsa-miR-4649-3p, hsa-miR-4651, hsa-miR-4652-3p, hsa-miR-4659a-5p, hsa-miR-4659b-5p, hsa-miR-466, hsa-miR-4664-5p, hsa-miR-4667-3p, hsa-miR-4667-5p,
hsa-miR-4668-5p, hsa-miR-4671-3p, hsa-miR-4673, hsa-miR-4675, hsa-miR-4680-5p, hsa-miR-4689, hsa-miR-4691-3p, hsa-miR-4692, hsa-miR-4693-3p, hsa-miR-4693-5p, hsa-miR-4695-3p, hsa-miR-4697-5p, hsa-miR-4700-5p, hsa-miR-4706, hsa-miR-4708-5p, hsa-miR-4722-5p, hsa-miR-4726-5p, hsa-miR-4728-5p, hsa-miR-4731-5p, hsa-miR-4734, hsa-miR-4739, hsa-miR-4741, hsa-miR-4743-3p, hsa-miR-4744, hsa-miR-4745-5p,
hsa-miR-4749-5p, hsa-miR-4751, hsa-miR-4753-3p, hsa-miR-4753-5p, hsa-miR-4755-5p, hsa-miR-4756-5p, hsa-miR-4763-3p, hsa-miR-4767, hsa-miR-4768-3p, hsa-miR-4768-5p, hsa-miR-4770, hsa-miR-4771, hsa-miR-4772-3p, hsa-miR-4776-3p, hsa-miR-4779, hsa-miR-4781-5p, hsa-miR-4789-3p, hsa-miR-4795-3p, hsa-miR-483-5p, hsa-miR-484, hsa-miR-485-3p, hsa-miR-488-3p, hsa-miR-497-3p, hsa-miR-499a-3p, hsa-miR-499b-3p,
hsa-miR-5000-5p, hsa-miR-5004-5p, hsa-miR-5006-3p, hsa-miR-5007-3p, hsa-miR-5011-5p, hsa-miR-505-5p, hsa-miR-506-3p, hsa-miR-5088-3p, hsa-miR-5089-5p, hsa-miR-5092, hsa-miR-5093, hsa-miR-510-5p, hsa-miR-511-3p, hsa-miR-512-3p, hsa-miR-513a-3p, hsa-miR-513c-3p, hsa-miR-515-3p, hsa-miR-515-5p, hsa-miR-5189-3p, hsa-miR-5192, hsa-miR-5193, hsa-miR-5197-5p, hsa-miR-519a-3p, hsa-miR-519b-3p, hsa-miR-519c-3p,
hsa-miR-519d-3p, hsa-miR-519d-5p, hsa-miR-519e-3p, hsa-miR-519e-5p, hsa-miR-520a-5p, hsa-miR-525-5p, hsa-miR-526b-3p, hsa-miR-532-3p, hsa-miR-539-3p, hsa-miR-541-3p, hsa-miR-541-5p, hsa-miR-542-3p, hsa-miR-544a, hsa-miR-548a-3p, hsa-miR-548aj-5p, hsa-miR-548an, hsa-miR-548ar-3p, hsa-miR-548av-3p, hsa-miR-548aw, hsa-miR-548az-3p, hsa-miR-548az-5p, hsa-miR-548b-3p, hsa-miR-548c-3p, hsa-miR-548e-3p, hsa-miR-548f-3p,
hsa-miR-548f-5p, hsa-miR-548g-3p, hsa-miR-548g-5p, hsa-miR-548n, hsa-miR-548t-5p, hsa-miR-548u, hsa-miR-548x-5p, hsa-miR-550b-3p, hsa-miR-552-3p, hsa-miR-5571-5p, hsa-miR-5582-3p, hsa-miR-5589-5p, hsa-miR-5590-5p, hsa-miR-567, hsa-miR-5681a, hsa-miR-5683, hsa-miR-5684, hsa-miR-5692b, hsa-miR-5692c, hsa-miR-5693, hsa-miR-5694, hsa-miR-5695, hsa-miR-5787, hsa-miR-584-5p, hsa-miR-587,
hsa-miR-602, hsa-miR-603, hsa-miR-6073, hsa-miR-6077, hsa-miR-608, hsa-miR-6086, hsa-miR-6088, hsa-miR-611, hsa-miR-6132, hsa-miR-6134, hsa-miR-615-3p, hsa-miR-619-5p, hsa-miR-623, hsa-miR-627-3p, hsa-miR-642a-3p, hsa-miR-642b-3p, hsa-miR-646, hsa-miR-6499-3p, hsa-miR-650, hsa-miR-6500-3p, hsa-miR-6501-5p, hsa-miR-6506-5p, hsa-miR-6511a-5p, hsa-miR-6512-5p, hsa-miR-6514-5p,
hsa-miR-6516-5p, hsa-miR-652-3p, hsa-miR-654-5p, hsa-miR-658, hsa-miR-660-3p, hsa-miR-661, hsa-miR-665, hsa-miR-670-3p, hsa-miR-6721-5p, hsa-miR-6730-5p, hsa-miR-6731-5p, hsa-miR-6733-5p, hsa-miR-6734-3p, hsa-miR-6735-5p, hsa-miR-6736-3p, hsa-miR-6737-5p, hsa-miR-6738-3p, hsa-miR-6739-5p, hsa-miR-6742-5p, hsa-miR-6746-3p, hsa-miR-6746-5p, hsa-miR-6747-5p, hsa-miR-6754-5p, hsa-miR-6756-5p, hsa-miR-6764-5p,
hsa-miR-6766-5p, hsa-miR-6767-5p, hsa-miR-6768-3p, hsa-miR-6768-5p, hsa-miR-6777-3p, hsa-miR-6777-5p, hsa-miR-6778-3p, hsa-miR-6778-5p, hsa-miR-6779-5p, hsa-miR-6780a-3p, hsa-miR-6780a-5p, hsa-miR-6785-5p, hsa-miR-6787-3p, hsa-miR-6788-5p, hsa-miR-6790-3p, hsa-miR-6794-3p, hsa-miR-6797-5p, hsa-miR-6798-5p, hsa-miR-6799-5p, hsa-miR-6805-5p, hsa-miR-6807-5p, hsa-miR-6808-5p, hsa-miR-6809-3p, hsa-miR-6812-5p, hsa-miR-6817-3p,
hsa-miR-6819-5p, hsa-miR-6820-3p, hsa-miR-6827-3p, hsa-miR-6832-3p, hsa-miR-6833-3p, hsa-miR-6836-5p, hsa-miR-6840-3p, hsa-miR-6843-3p, hsa-miR-6847-5p, hsa-miR-6848-3p, hsa-miR-6857-5p, hsa-miR-6858-5p, hsa-miR-6859-5p, hsa-miR-6868-3p, hsa-miR-6873-3p, hsa-miR-6875-5p, hsa-miR-6877-5p, hsa-miR-6878-5p, hsa-miR-6879-5p, hsa-miR-6881-3p, hsa-miR-6882-3p, hsa-miR-6883-5p, hsa-miR-6885-3p, hsa-miR-6887-5p, hsa-miR-6889-5p,
hsa-miR-6890-3p, hsa-miR-6893-3p, hsa-miR-6893-5p, hsa-miR-6895-3p, hsa-miR-6895-5p, hsa-miR-7-1-3p, hsa-miR-7-2-3p, hsa-miR-7106-5p, hsa-miR-7110-3p, hsa-miR-7111-3p, hsa-miR-7112-5p, hsa-miR-7113-5p, hsa-miR-7151-3p, hsa-miR-7153-5p, hsa-miR-7154-3p, hsa-miR-7155-5p, hsa-miR-7159-3p, hsa-miR-7160-5p, hsa-miR-7161-3p, hsa-miR-7161-5p, hsa-miR-7162-3p, hsa-miR-744-3p, hsa-miR-758-5p, hsa-miR-766-3p, hsa-miR-769-3p,
hsa-miR-7706, hsa-miR-7843-5p, hsa-miR-7845-5p, hsa-miR-7846-3p, hsa-miR-7853-5p, hsa-miR-7974, hsa-miR-7977, hsa-miR-8055, hsa-miR-8080, hsa-miR-8082, hsa-miR-8083, hsa-miR-8085, hsa-miR-8089, hsa-miR-8485, hsa-miR-874-3p, hsa-miR-877-5p, hsa-miR-885-3p, hsa-miR-889-3p, hsa-miR-892a, hsa-miR-92a-2-5p, hsa-miR-92a-3p, hsa-miR-93-3p, hsa-miR-93-5p, hsa-miR-936, hsa-miR-940,
hsa-miR-9500
